Organism: Sus scrofa
Source: Gene Ontology annotations
Aspect: biological process
Evidence codes: IEA electronic annotation

Genes annotated directly (1):
- SLITRK5 (SLIT and NTRK like family member 5): involved in, IEA

GO term: regulation of trans-synaptic signaling by BDNF, modulating synaptic transmission
Any process that modulates the frequency, rate or extent of trans-synaptic signaling by BDNF, modulating synaptic transmission.
Identifier: GO:0150035
Parent terms: is a modulation of chemical synaptic transmission
Regulates: regulates trans-synaptic signaling by BDNF, modulating synaptic transmission
